GO term: hydrolase activity, acting on carbon-nitrogen (but not peptide) bonds, in cyclic amidines
Species: Macaca mulatta
Database: Gene Ontology annotations
Description: Catalysis of the hydrolysis of any non-peptide carbon-nitrogen bond in a cyclic amidine, a compound of the form R-C(=NH)-NH2.
Identifier: GO:0016814
Parent terms: is a hydrolase activity, acting on carbon-nitrogen (but not peptide) bonds
Child terms with annotated genes: adenosine deaminase activity (14); cytidine deaminase activity (9); dCMP deaminase activity (2); dCTP deaminase activity (1); guanine deaminase activity (1); cyclohydrolase activity (5); 2'-deoxyadenosine deaminase activity (1); adenosine-phosphate deaminase activity (3)
Aspect: molecular function
Evidence codes: IEA electronic annotation

Genes annotated directly (1):
- AICDA (activation induced cytidine deaminase): enables, IEA

Further genes annotated to more specific terms (29):
ADA, ADA2, ADAD1, ADAD2, ADAR, ADARB1, ADARB2, ADAT1, ADAT2, AMPD1, AMPD2, AMPD3, APOBEC1, APOBEC2, APOBEC3A, APOBEC3B, APOBEC3G, APOBEC3H, ATIC, CDA, CDADC1, DCTD, GCH1, GDA, LACC1,
MAPDA, MTHFD1, MTHFD2, MTHFD2L
